GO term: neuropeptide activity
Species: Gallus gallus
Database: Gene Ontology annotations
Description: The receptor ligand activity of any polypeptide expressed in, and secreted from a neuron.
Identifier: GO:0160041
Parent terms: is a receptor ligand activity
Child terms with annotated genes: neuropeptide hormone activity (21)
Aspect: molecular function
Evidence codes: IDA direct assay; IEA electronic annotation

Genes annotated directly (4):
- NPY (neuropeptide Y): enables, IEA
- NMU (neuromedin U): enables, IDA PMID:29288685
- NPS (neuropeptide S): enables, IEA
- NPVF (neuropeptide VF precursor): enables, IEA

Further genes annotated to more specific terms (20):
- OXT (oxytocin/neurophysin I prepropeptide)
- NTS (neurotensin)
- SPX (spexin hormone)
- ADCYAP1 (adenylate cyclase activating polypeptide 1)
- AGRP (agouti related neuropeptide)
- HCRT (hypocretin neuropeptide precursor)
- NMB (neuromedin B)
- LOC100859819 (cocaine- and amphetamine-regulated transcript protein-like)
- CARTPT (CART prepropeptide)
- CCK (cholecystokinin)
- GHRH (growth hormone releasing hormone)
- A0A8V0X8E4
- ASIP (agouti signaling protein)
- VIP (vasoactive intestinal peptide)
- NPFF (neuropeptide FF-amide peptide precursor)
- GRP (gastrin releasing peptide)
- GAL (galanin and GMAP prepropeptide)
- AVP (arginine vasopressin)
- PYY (pancreatic polypeptide)
- LOC121111891 (orexigenic neuropeptide QRFP-like)
